Organism: Homo sapiens
Source: Harmonizome dataset GO Biological Process Annotations 2015
Set type: biological process

Genes (77):
ACVR1, ACVR2A, ACVR2B, ACVRL1, BMP10, BMP15, BMP2, BMP4, BMP5, BMP6, BMP7, BMP8A, BMP8B, BMPR1A, BMPR1B, BMPR2, CER1, CHRD, CHRDL1, CRIPTO, DLX5, DSG4, ECSIT, EGR1, ENG,
ETV2, FGF8, FST, FSTL1, GATA4, GDF1, GDF2, GDF5, GDF6, GDF7, GDF9, GREM2, HFE, HJV, ID1, LEF1, MAPK3, MEGF8, MSX1, MSX2, MYH6, NKX2-5, NOG, RGMA, RGMB,
RUNX2, RYR2, SACK1G, SCX, SKI, SLC39A5, SMAD1, SMAD4, SMAD5, SMAD6, SMAD7, SMAD9, SMURF1, SMURF2, TBXT, TGFBR3, TMEM100, TWSG1, UBE2D1, UBE2D3, USP15, USP9X, USP9Y, VSIR, ZCCHC12,
ZFYVE16, ZNF8

Gene list: bmp signaling pathway
A series of molecular signals initiated by the binding of a member of the BMP (bone morphogenetic protein) family to a receptor on the surface of a target cell, and ending with regulation of a downstream cellular process, e.g. transcription. (Gene Ontology, GO_0030509)
Link: http://amigo.geneontology.org/amigo/term/GO:0030509
